H3K79me2_A549_hg19_1 (part 2 of 2)
Homo sapiens, Harmonizome dataset ENCODE Histone Modification Site Profiles

Set type: histone modification site profile
Association: gene-histone modification site profile associations by modification of histone near gene in cell line
Measurement: histone DNA-binding by ChIP-seq

Genes, continued:
MRM3, MRNIP, MRPL10, MRPL11, MRPL13, MRPL16, MRPL17, MRPL2, MRPL21, MRPL27, MRPL28, MRPL30, MRPL34, MRPL4, MRPL41, MRPL43, MRPL45, MRPL45P2, MRPL46, MRPL47, MRPL48, MRPL49, MRPL52, MRPL53, MRPL54,
MRPL57, MRPL58, MRPL9, MRPS11, MRPS15, MRPS17, MRPS18C, MRPS22, MRPS24, MRPS26, MRPS31, MRPS34, MRPS7, MRTO4, MSANTD3-TMEFF1, MSH3, MSI2, MSL3, MSL3B, MSRB1, MSRB2, MST1, MST1R, MSX1, MSX2,
MT1X, MT2A, MTA3, MTBP, MTCH2, MTCL3, MTCP1, MTERF2, MTERF3, MTFMT, MTHFR, MTHFSD, MTIF2, MTMR11, MTMR14, MTO1, MTOR, MTRES1, MTRF1, MTRNR2L2, MTRNR2L3, MTTP, MTX1, MTX3, MUM1,
MUTYH, MVD, MVK, MXD1, MXD4, MYCBP, MYD88, MYDGF, MYG1, MYH7B, MYL6B, MYLK, MYO6, MYO9A, MYPOP, MYRF-AS1, MZB1, MZT2A, N4BP2, NAA38, NAA50, NAA60, NAA80, NAB2, NABP2,
NADSYN1, NAGK, NAGLU, NARF, NARS1, NAT14, NAT9, NBPF15, NBPF3, NBR1, NBR2, NCAPH2, NCKIPSD, NDOR1, NDRG3, NDST2, NDUFA1, NDUFA13, NDUFA3, NDUFA6, NDUFA7, NDUFAF1, NDUFAF5, NDUFAF8, NDUFB5,
NDUFB7, NDUFB8, NDUFS7, NDUFV1, NECAB2, NECAB3, NEIL2, NEK1, NEK11, NEK3, NEK4, NEMP1, NEMP2, NEU1, NEU3, NEURL4, NEXN, NFATC2, NFATC2IP, NFKBIA, NFKBIB, NFKBID, NFKBIL1, NFKBIZ, NFRKB,
NFU1, NFYA, NGDN, NHERF1, NHLRC1, NHSL1-AS1, NICOL1, NIF3L1, NIPAL3, NIPSNAP1, NIPSNAP3A, NISCH, NIT1, NKAIN3, NKAP, NKAPP1, NKTR, NKX2-5, NKX3-1, NLRP2, NLRX1, NME3, NME4, NME6, NMI,
NMNAT1, NNAT, NNT, NOC3L, NOC4L, NOL11, NOL12, NOL3, NOL9, NOMO2, NOP14-AS1, NOP16, NOP9, NOTCH2, NOVA1, NOXA1, NPC2, NPDC1, NPHP1, NPHP3, NPHP3-ACAD11, NPHP3-AS1, NPHP4, NQO2, NR1H2,
NR1H3, NR2C2AP, NR2F1, NRARP, NRBP2, NRSN2, NSA2, NSDHL, NSMCE1, NSMCE3, NSUN5, NSUN6, NT5C3B, NT5DC1, NT5M, NTAN1, NUB1, NUBP2, NUBPL, NUCB1, NUCB2, NUDCD2, NUDT13, NUDT16, NUDT16L1,
NUDT18, NUDT2, NUDT22, NUFIP1, NUMBL, NUP107, NUP133, NUP188, NUP37, NUP43, NUP58, NUP62CL, NUPR1, NXF1, OARD1, OAS1, OAS3, OAZ3, OBSL1, OCIAD2, ODAD3, ODAD4, ODF2, ODF2L, OFD1,
OGFR, OGG1, OLMALINC, OPRL1, OPTN, ORAI2, ORAI3, ORC1, ORC2, ORC6, ORMDL1, ORMDL3, OS9, OSBPL1A, OSGEP, OSGEPL1, OSR1, OSR2, OSTM1, OTUD1, OTUD5, OTUD6B, OVCA2, OXLD1, OXNAD1,
P2RX4, P2RX5, P2RX5-TAX1BP3, P2RY2, P3H1, P3H3, P3H4, P4HA2, P4HB, PA2G4P4, PAAF1, PABPC1L, PACC1, PACRGL, PAFAH2, PALB2, PALD1, PAN2, PAPLN, PAQR3, PAQR4, PAQR9, PARD6A, PARP14, PARP16,
PARP2, PARP6, PARP9, PARPBP, PARS2, PASK, PATJ, PAXBP1-AS1, PAXX, PBX2, PBX3, PC, PCBD1, PCBP1, PCBP1-AS1, PCCB, PCED1A, PCGF1, PCGF6, PCIF1, PCK2, PCMTD2, PCOLCE2, PCOTH, PCSK7,
PCTP, PCYOX1, PDCD11, PDCL3, PDE3B, PDGFC, PDGFD, PDGFRL, PDHB, PDIK1L, PDK1, PDP1, PDP2, PDPK1, PDPR, PDSS2, PDXDC1, PDXDC2P-NPIPB14P, PDZD7, PEBP1, PEMT, PEPD, PER1, PET100, PET117,
PEX1, PEX10, PEX11B, PEX16, PEX19, PEX26, PEX3, PEX39, PEX5, PEX6, PFAS, PFDN2, PFDN4, PFKL, PFN4, PGAP1, PGAP6, PGBD1, PGLS, PGM2, PGP, PHB1, PHB2, PHC1, PHF1,
PHF13, PHF7, PHKA2, PHLDA3, PHLPP2, PHOSPHO2, PHOSPHO2-KLHL23, PHTF1, PI4KB, PIAS3, PIAS4, PICK1, PIDD1, PIF1, PIGA, PIGB, PIGC, PIGF, PIGH, PIGK, PIGM, PIGO, PIGQ, PIGS, PIGT,
PIGU, PIGY, PIH1D1, PIK3C3, PIK3R2, PIKFYVE, PILRB, PIM2, PIMREG, PIN1, PINK1, PIP4K2C, PIP5K1C, PITHD1, PITPNM1, PKD1, PKIG, PKMYT1, PKN1, PKN3, PKNOX1, PKP3, PLA2G12A, PLAG1, PLAU,
PLAUR, PLBD2, PLCB3, PLD3, PLEKHG4, PLEKHH1, PLEKHH3, PLEKHM3, PLEKHO2, PLGRKT, PLIN3, PLOD3, PLP2, PLPBP, PLPP6, PLRG1, PLSCR4, PLXNA1, PLXNA3, PMAIP1, PMEL, PMF1, PMF1-BGLAP, PML, PMM1,
PMPCA, PMS1, PMS2P1, PMS2P3, PMS2P5, PMVK, PNKD, PNMA2, PNPLA4, PNPO, POC1A, PODNL1, POFUT2, POGLUT1, POLA2, POLB, POLDIP2, POLE3, POLH, POLL, POLM, POLN, POLR1C, POLR1E, POLR1G,
POLR2C, POLR2E, POLR2F, POLR2G, POLR2H, POLR2I, POLR2J3, POLR2J4, POLR2K, POLR3A, POLR3C, POLR3D, POLR3F, POLRMT, POM121, POM121C, POMT2, POMZP3, POP1, POP4, POP5, POP7, POPDC1, POPDC3, PORCN,
POU5F1P4, PPAN, PPAN-P2RY11, PPARD, PPCS, PPDPF, PPIC, PPIE, PPIEL, PPIH, PPIL2, PPIL3, PPIL6, PPM1F, PPOX, PPP1R13L, PPP1R14A, PPP1R16A, PPP1R26, PPP1R27, PPP1R3B, PPP1R3D, PPP1R7, PPP2R1B, PPP2R3B,
PPP2R5D, PQBP1, PRAF2, PRDM10, PRDM10-DT, PRDX5, PREB, PRELID2, PRICKLE3, PRICKLE4, PRIM1, PRKAB2, PRKACA, PRKAG1, PRKAR2A, PRKCQ, PRKCSH, PRKD1, PRKD2, PRKRIP1, PROB1, PROCA1, PROSER3, PRPF31, PRPF38A,
PRPF6, PRPSAP1, PRPSAP2, PRR14, PRR7, PRSS53, PRTFDC1, PRUNE1, PRXL2A, PRXL2B, PRXL2C, PSENEN, PSMA1, PSMB10, PSMB3, PSMB6, PSMD10, PSMD13, PSMD9, PSME2, PSME3IP1, PSMG3, PSRC1, PTCD1, PTDSS1,
PTGER4, PTGES, PTGR2, PTGS2, PTMS, PTOV1, PTP4A1, PTPDC1, PTPN18, PTPN6, PTRH1, PTS, PTTG1, PUS7L, PUSL1, PWAR5, PWP2, PXMP4, PYCR1, PYGO1, QDPR, QPCTL, QTMAN, QTRT1, R3HCC1,
R3HDM4, RAB11FIP1, RAB15, RAB27B, RAB30, RAB34, RAB36, RAB40C, RAB43, RAB4B, RAB4B-EGLN2, RAB5B, RAB5IF, RABAC1, RABGAP1L, RABGGTA, RABL2B, RAD51, RAD51B, RAD51C, RAD51D, RAD54L, RAD54L2, RAMAC, RANGRF,
RARG, RASSF4, RASSF9, RAVER1, RAVER2, RB1, RBAK, RBAK-RBAKDN, RBBP5, RBBP9, RBIS, RBM19, RBM20, RBM22, RBM38, RBM42, RBM43, RBM45, RBM48, RBM5-AS1, RBM8A, RBMX2, RBMXL1, RBPMS2, RBSN,
RCBTB1, RCBTB2, RCC1L, RCE1, RCN1, RCN2, RDH10, REEP4, RELB, RELL1, RETREG2, RETSAT, REX1BD, RFC2, RFC4, RFLNB, RFNG, RFT1, RFX1, RFX5, RFXANK, RGL2, RGPD5, RGPD8, RGS19,
RGS2, RHBDD1, RHBDD2, RHBDF1, RHNO1, RHOB, RHOBTB2, RHOBTB3, RHOD, RHOT2, RHPN1, RHPN1-AS1, RIC8A, RIDA, RIGI, RILPL1, RILPL2, RIN1, RING1, RINT1, RIOK2, RIPK2, RMDN1, RMDN3, RMND5A,
RMND5B, RNASE4, RNASEH2A, RNASEK, RNASEK-C17orf49, RNF103-CHMP3, RNF113A, RNF115, RNF122, RNF123, RNF135, RNF141, RNF144A, RNF166, RNF185, RNF187, RNF207, RNF214, RNF215, RNF216P1, RNF26, RNF31, RNF32, RNF32-DT, RNF41,
RNF43, RNF5P1, RNF6, RNGTT, RNH1, ROCK1P1, RPA2, RPAP1, RPAP2, RPGR, RPL10, RPL12, RPL13AP20, RPL13P5, RPL18, RPL19, RPL22L1, RPL23A, RPL23AP53, RPL23AP64, RPL28, RPL41, RPL7, RPL8, RPL9,
RPP25L, RPP30, RPP40, RPPH1, RPRD1B, RPS11, RPS12, RPS13, RPS2, RPS20, RPS23, RPS25, RPS26, RPS27A, RPS28, RPS6KA1, RPS6KA4, RPS6KB2, RPUSD1, RPUSD2, RPUSD3, RRAGA, RRAGB, RRAGC, RRN3,
RRN3P1, RRN3P3, RRP12, RRP36, RRP7BP, RRP8, RRP9, RSAD1, RSPH3, RSPRY1, RTCA, RTEL1, RTEL1-TNFRSF6B, RTF2, RTL6, RTL8C, RUSC1, RUSF1, RWDD2B, RWDD3, RWDD4, RXFP4, RXYLT1, S100A2, S100A4,
S100A5, S100A6, S100PBP, SACS, SAMD1, SAMD9, SAMM50, SAMTOR, SAP130, SAP30, SAP30L, SAPCD2, SAR1A, SAR1B, SARS1, SASH1, SASS6, SAT1, SAXO2, SAXO6, SAYSD1, SBDS, SBF1, SBNO1, SC5D,
SCAMP3, SCAND3, SCARA5, SCARNA1, SCARNA15, SCARNA17, SCARNA2, SCLY, SCML1, SCNM1, SCNN1A, SCP2, SCRIB, SCRN2, SCRN3, SDC4, SDF2L1, SDHAF1, SDHAF4, SDHAP1, SDHAP2, SDHB, SDHD, SDSL, SEC11C,
SEC14L2, SEC14L4, SEC16A, SEC22A, SEC22C, SEC24C, SEC61B, SECTM1, SEH1L, SEL1L3, SELENOH, SELENOK, SELENOM, SELENON, SELENOO, SELENOW, SEMA3F, SEMA4D, SEMA4F, SENP2, SENP7, SENP8, SEPHS2, SEPSECS, SEPTIN6,
SEPTIN7P2, SEPTIN8, SERGEF, SERINC4, SERINC5, SERPINB8, SERTAD1, SETD4, SETD9, SETDB1, SETDB2, SETMAR, SF3A3, SF3B4, SF3B5, SFI1, SFN, SFR1, SFRP1, SFXN3, SFXN4, SGCD, SGF29, SGK2, SGO1,
SGSH, SH2D3A, SH3BGR, SH3BGRL, SH3BGRL3, SH3BP2, SH3TC1, SHKBP1, SHLD1, SHLD2, SHMT1, SHMT2, SHPK, SHROOM1, SIAE, SIGMAR1, SIKE1, SIL1, SIN3B, SIRAL2, SIRT2, SIRT3, SIRT5, SIRT6, SIX5,
SKA1, SKA3, SLC10A3, SLC10A7, SLC12A9, SLC16A13, SLC17A5, SLC18B1, SLC19A2, SLC20A2, SLC22A23, SLC23A1, SLC25A12, SLC25A14, SLC25A15, SLC25A16, SLC25A19, SLC25A21, SLC25A28, SLC25A29, SLC25A30, SLC25A32, SLC25A35, SLC25A39, SLC25A4,
SLC25A46, SLC25A5, SLC25A5-AS1, SLC25A53, SLC26A1, SLC26A11, SLC26A6, SLC27A2, SLC27A4, SLC29A2, SLC29A3, SLC2A11, SLC2A13, SLC2A3, SLC2A4RG, SLC2A6, SLC2A8, SLC30A7, SLC30A9, SLC35A1, SLC35A2, SLC35A3, SLC35A4, SLC35B1, SLC35D2,
SLC35D4, SLC35E3, SLC35E4, SLC35H1, SLC36A1, SLC38A10, SLC38A12, SLC38A7, SLC38A9, SLC39A11, SLC39A13, SLC39A3, SLC40A1, SLC45A3, SLC45A4, SLC46A1, SLC47A1, SLC49A3, SLC49A4, SLC4A4, SLC50A1, SLC52A2, SLC66A1, SLC66A2, SLC66A3,
SLC67A1-AS, SLC67A2, SLC6A9, SLC71A3P, SLC75A1, SLC9A1, SLC9A3-OT1, SLC9A6, SLC9A7, SLC9A8, SLC9D1, SLCO1B3, SLCO4A1, SLFN5, SLITRK6, SMAP2, SMARCAL1, SMARCD1, SMC6, SMCR8, SMDT1, SMG5, SMG8, SMIM11, SMIM15,
SMIM19, SMIM20, SMIM26, SMIM8, SMO, SMPD2, SMUG1, SNAP23, SNAPC4, SNF8, SNHG10, SNHG12, SNHG32, SNHG5, SNHG7, SNHG8, SNHG9, SNORA10, SNORA14A, SNORA16A, SNORA17A, SNORA17B, SNORA23, SNORA24, SNORA26,
SNORA27, SNORA28, SNORA33, SNORA36A, SNORA38B, SNORA4, SNORA44, SNORA47, SNORA48, SNORA50C, SNORA51, SNORA53, SNORA55, SNORA5B, SNORA5C, SNORA6, SNORA61, SNORA62, SNORA63, SNORA64, SNORA65, SNORA67, SNORA68, SNORA70, SNORA72,
SNORA78, SNORA79, SNORA80B, SNORA81, SNORD10, SNORD100, SNORD101, SNORD102, SNORD104, SNORD105, SNORD105B, SNORD108, SNORD117, SNORD121B, SNORD138, SNORD139, SNORD15B, SNORD16, SNORD18A, SNORD18B, SNORD18C, SNORD19, SNORD1A, SNORD1B, SNORD1C,
SNORD2, SNORD21, SNORD32A, SNORD33, SNORD34, SNORD35A, SNORD35B, SNORD37, SNORD38A, SNORD38B, SNORD42B, SNORD45B, SNORD46, SNORD47, SNORD48, SNORD50A, SNORD50B, SNORD52, SNORD54, SNORD56, SNORD57, SNORD59B, SNORD64, SNORD66, SNORD67,
SNORD7, SNORD72, SNORD73A, SNORD79, SNORD8, SNORD80, SNORD81, SNORD82, SNORD83A, SNORD83B, SNORD86, SNORD87, SNORD88A, SNORD88B, SNORD88C, SNORD89, SNORD93, SNORD98, SNORD99, SNRNP35, SNRNP40, SNRPD2, SNUPN, SNX15, SNX16,
SNX19, SNX29, SNX30, SORD, SOX12, SP2, SP9, SPA17, SPACA9, SPAG1, SPAG16, SPAG5, SPAG5-AS1, SPAG7, SPAG8, SPATA20, SPATA25, SPATA33, SPATA42, SPATA7, SPC24, SPC25, SPCS1, SPDEF, SPEF2,
SPG11, SPHK2, SPICE1, SPIN2B, SPIN3, SPIN4, SPIRE2, SPNS1, SPOUT1, SPP1, SPPL2B, SPR, SPRYD3, SPRYD4, SPSB2, SPSB3, SRGAP2B, SRGN, SRM, SRP14, SRP68, SRPRA, SRRD, SSH3, SSNA1,
SSR2, SSR4, ST3GAL1, ST3GAL3, ST3GAL4, ST6GALNAC4, STAG3L2, STARD4, STARD8, STARD9, STAT2, STAT6, STAU2, STBD1, STC1, STEAP1, STIMATE, STIMATE-MUSTN1, STK10, STK11IP, STK25, STK26, STK33, STK40, STN1,
STOML2, STPG1, STRA13, STX12, STX17, STX4, STX8, STXBP1, SUDS3, SUFU, SUGP2, SULT2B1, SUMF1, SUN2, SUOX, SUPT20H, SUPT4H1, SURF1, SURF2, SUSD6, SVBP, SVIP, SWI5, SWSAP1, SWT1,
SYCP2L, SYDE1, SYDE2, SYF2, SYNC, SYNGR2, SYNJ1, SYT17, SYVN1, SZT2, TAB1, TACO1, TADA2A, TADA3, TAF11, TAF12, TAF13, TAF1B, TAF1C, TAF4B, TAF5, TAF6, TAF6L, TAF7, TAF8,
TAF9B, TAFAZZIN, TAGLN, TAMM41, TANGO6, TARS3, TAS1R1, TAS2R19, TAS2R20, TAS2R46, TAX1BP3, TBC1D13, TBC1D17, TBC1D19, TBC1D2, TBC1D25, TBC1D32, TBC1D4, TBC1D7, TBC1D9, TBCB, TBCC, TBCCD1, TBL3, TBX2,
TBX20, TCAIM, TCEAL4, TCEAL8, TCEAL9, TCEANC, TCF3, TCFL5, TCHP, TCTN1, TCTN2, TDRD7, TDRKH, TEAD2, TEAD3, TEC, TECPR1, TEDC1, TEDC2, TEFM, TEKT4P2, TELO2, TEN1, TEN1-CDK3, TEP1,
TEPSIN, TERT, TESK1, TET1, TEX2, TEX22, TEX261, TEX264, TEX30, TEX55, TFB2M, TFDP2, TFIP11, TFPT, TGDS, TGFB1I1, TGIF2-RAB5IF, THADA, THAP10, THAP5, THAP7, THAP7-AS1, THAP8, THBS3, THEM4,
THG1L, THNSL1, THOC1, THOC5, THOC6, THOP1, THSD1, THSD1P1, THSD4, THYN1, TICAM1, TIFA, TIMCC, TIMM10B, TIMM13, TIMM17B, TIMM23, TIMM29, TIMM44, TIMM8B, TIMP1, TINF2, TIPE1, TIPIN, TIPRL,
TIRAP, TJAP1, TK1, TK2, TLCD3A, TLE3, TLN1, TM2D1, TM4SF19, TM4SF19-DYNLT2B, TM4SF4, TMC5, TMC7, TMED4, TMED8, TMED9, TMEM101, TMEM106C, TMEM107, TMEM126B, TMEM128, TMEM132A, TMEM134, TMEM138, TMEM141,
TMEM147, TMEM14A, TMEM14C, TMEM160, TMEM161A, TMEM167B, TMEM17, TMEM170B, TMEM177, TMEM179B, TMEM18, TMEM184A, TMEM192, TMEM203, TMEM205, TMEM208, TMEM209, TMEM214, TMEM218, TMEM219, TMEM231, TMEM234, TMEM237, TMEM242, TMEM250,
TMEM253, TMEM256, TMEM256-PLSCR3, TMEM267, TMEM268, TMEM35B, TMEM38B, TMEM39B, TMEM41A, TMEM42, TMEM44, TMEM50A, TMEM50B, TMEM63A, TMEM67, TMEM72-AS1, TMEM79, TMEM80, TMEM9, TMEM94, TMEM9B, TMSB4X, TMSB4Y, TMTC3, TMUB2,
TNFAIP1, TNFRSF12A, TNFRSF6B, TNFSF9, TNS4, TOE1, TOM1L2, TOMM22, TOMM40L, TOMM6, TOMM7, TOP1, TOP1MT, TOP3A, TOP3B, TOR1A, TOR1B, TOR2A, TOX4, TP53I13, TP53INP1, TP53TG1, TPBG, TPCN1, TPGS1,
TPMT, TPP1, TPRG1L, TPRKB, TPST1, TPST2, TPT1, TRADD, TRAIP, TRAPPC1, TRAPPC11, TRAPPC2, TRAPPC2B, TRAPPC2L, TRAPPC4, TRAPPC5, TRAPPC6A, TRAPPC6B, TRAPPC9, TRDMT1, TREX1, TRIB1, TRIB3, TRIM14, TRIM16,
TRIM21, TRIM25, TRIM3, TRIM38, TRIM41, TRIM46, TRIM5, TRIM68, TRIM7, TRIML2, TRIP6, TRIQK, TRMO, TRMT10A, TRMT10B, TRMT112, TRMT1L, TRMT2B, TRMT6, TRMT61A, TRNAU1AP, TRPM4, TRPT1, TRUB2, TSC22D4,
TSEN54, TSFM, TSGA10, TSHZ3, TSKU, TSLIG3C, TSNARE1, TSPAN13, TSPAN17, TSPAN31, TSPAN6, TSPO, TSPYL2, TSPYL4, TSPYL5, TSSK6, TTBK2, TTC12, TTC13, TTC14, TTC16, TTC23, TTC28, TTC31, TTC38,
TTC5, TTC9, TTF2, TTI1, TTI2, TTLL5, TTPAL, TUBA1A, TUBA1B, TUBB2A, TUBB3, TUBE1, TUBG2, TUBGCP4, TUFM, TUG1, TULP3, TUSC2, TUT1, TWF1, TWNK, TXLNA, TXN2, TXNDC15, TXNL1,
TXNL4B, TXNRD2, TXNRD3, TYK2, TYMP, TYMS, TYMSOS, TYRO3P, TYW1, UBA1, UBA3, UBA52, UBB, UBC, UBE2A, UBE2Q2P1, UBE3D, UBE4A, UBE4B, UBIAD1, UBL4A, UBL5, UBL7, UBN1, UBQLN4,
UBR1, UBR7, UBXN6, UCHL3, UCK1, UCP2, UFL1, UFSP2, UGGT2, ULK2, ULK3, ULK4, UNC119B, UNC13B, UNC45A, UNC50, UNC93B1, UPK3B, UPRT, UQCC6, UQCR10, UQCR11, UQCRB, UQCRH, UROD,
USF1, USF2, USF3, USP18, USP20, USP21, USP27X, USP28, USP30, USP35, USP43, USP46, USP49, USP5, UTP14A, UVRAG, UVSSA, UXT, VAMP2, VAMP4, VASN, VAT1, VCF2, VCPKMT, VEGFB,
VIM, VKORC1, VMA12, VMA22, VPS11, VPS13B, VPS13D, VPS16, VPS18, VPS25, VPS28, VPS33A, VPS35, VPS35L, VPS37D, VPS39, VPS41, VPS45, VPS50, VPS54, VPS8, VSIG10, VSIG10L, WARS2, WASF1,
WASH2P, WASHC3, WBP1, WBP1L, WBP2, WDCP, WDPCP, WDR12, WDR13, WDR18, WDR19, WDR24, WDR27, WDR31, WDR37, WDR45, WDR47, WDR54, WDR62, WDR70, WDR76, WDR77, WDR81, WDR83, WDR83OS,
WDR90, WDR91, WDSUB1, WDTC1, WFDC3, WHAMMP3, WIPF2, WRAP53, WRAP73, WT1, WT1-AS, WWOX, XAB2, XPO5, XRCC1, XRN1, XYLT2, YAE1, YARS1, YIF1A, YIF1B, YIPF2, YIPF3, YJU2, YJU2B,
YRDC, YY2, ZBED3, ZBED8, ZBTB18, ZBTB20, ZBTB3, ZBTB48, ZBTB49, ZBTB8A, ZC2HC1A, ZC3H10, ZC3H12A, ZC3H6, ZC3HC1, ZCCHC17, ZCCHC3, ZCCHC4, ZDBF2, ZDHHC1, ZDHHC12, ZDHHC14, ZDHHC21, ZDHHC24, ZDHHC4,
ZER1, ZFAND4, ZFAT, ZFHX2, ZFP1, ZFP14, ZFP30, ZFP37, ZFP41, ZFP62, ZFP64, ZFP82, ZFP90, ZFTA, ZFTRAF1, ZFYVE1, ZFYVE19, ZFYVE26, ZGPAT, ZGRF1, ZIC2, ZKSCAN2, ZKSCAN3, ZKSCAN4, ZKSCAN5,
ZMAT2, ZMAT4, ZMAT5, ZMYM6, ZMYND12, ZNF10, ZNF101, ZNF112, ZNF133, ZNF136, ZNF138, ZNF14, ZNF140, ZNF142, ZNF16, ZNF160, ZNF17, ZNF174, ZNF175, ZNF18, ZNF181, ZNF184, ZNF197, ZNF200, ZNF205,
ZNF211, ZNF212, ZNF213, ZNF217, ZNF219, ZNF22, ZNF22-AS1, ZNF224, ZNF225, ZNF226, ZNF227, ZNF23, ZNF230, ZNF234, ZNF235, ZNF248, ZNF25, ZNF252P, ZNF252P-AS1, ZNF256, ZNF264, ZNF268, ZNF274, ZNF275, ZNF277,
ZNF280B, ZNF283, ZNF286B, ZNF30, ZNF302, ZNF304, ZNF318, ZNF324, ZNF329, ZNF331, ZNF33A, ZNF33B, ZNF34, ZNF341, ZNF343, ZNF35, ZNF350, ZNF354B, ZNF367, ZNF37A, ZNF37BP, ZNF397, ZNF398, ZNF407, ZNF408,
ZNF41, ZNF416, ZNF417, ZNF420, ZNF425, ZNF430, ZNF431, ZNF432, ZNF436, ZNF436-AS1, ZNF438, ZNF446, ZNF45, ZNF461, ZNF48, ZNF480, ZNF483, ZNF487, ZNF488, ZNF490, ZNF496, ZNF497, ZNF500, ZNF503, ZNF503-AS2,
ZNF512B, ZNF517, ZNF524, ZNF527, ZNF530, ZNF543, ZNF544, ZNF547, ZNF548, ZNF549, ZNF552, ZNF555, ZNF557, ZNF561, ZNF564, ZNF567, ZNF569, ZNF57, ZNF570, ZNF573, ZNF576, ZNF579, ZNF583, ZNF584, ZNF593,
ZNF594, ZNF596, ZNF597, ZNF606, ZNF607, ZNF614, ZNF615, ZNF619, ZNF620, ZNF621, ZNF624, ZNF627, ZNF628, ZNF646, ZNF653, ZNF658, ZNF668, ZNF669, ZNF674, ZNF688, ZNF689, ZNF691, ZNF696, ZNF70, ZNF703,
ZNF708, ZNF710, ZNF714, ZNF74, ZNF740, ZNF747, ZNF749, ZNF761, ZNF764, ZNF765, ZNF768, ZNF771, ZNF773, ZNF775, ZNF778, ZNF782, ZNF783, ZNF784, ZNF786, ZNF791, ZNF792, ZNF805, ZNF81, ZNF823, ZNF830,
ZNF837, ZNF839, ZNF845, ZNF862, ZNF875, ZNG1B, ZNG1C, ZNG1E, ZNHIT1, ZNRF2P2, ZP3, ZPR1, ZRSR2, ZSCAN12, ZSCAN2, ZSCAN20, ZSCAN21, ZSCAN22, ZSCAN25, ZSCAN26, ZSCAN29, ZSCAN31, ZSCAN32, ZSCAN9, ZSWIM1,
ZSWIM3, ZSWIM4, ZW10, ZWINT, ZXDA, ZXDB
